Organism: Xenopus tropicalis
Source: Alliance of Genome Resources disease annotations
Evidence codes: IEA electronic annotation

Associated genes (1):
- nog (noggin): implicated via orthology, IEA based on NOG (Hsa)

Disease: tarsal-carpal coalition syndrome
A dysostosis that is characterized by fusion of the carpals, tarsals, and phalanges, short first metacarpals causing brachydactyly; and humeroradial fusion.
Identifier: DOID:0050789
Synonyms: NOG-related symphalangism spectrum disorder; TCC
Parent terms: is a autosomal dominant disease; is a syndactyly; is a synostosis; is a ankylosis; is a auditory system disease; is a Congenital Foot Deformities; is a Congenital Hand Deformities; is a hyperopia
